# LINC01916

Organism: Homo sapiens
Source: Enrichr library lncHUB lncRNA Co-Expression
Set type: genes whose expression correlates most with the named gene across public RNA-seq samples
Resource: https://amp.pharm.mssm.edu/lnchub/

Genes (100):
- ACHE (acetylcholinesterase (Yt blood group))
- ADCYAP1 (adenylate cyclase activating polypeptide 1)
- ANKRD34C (ankyrin repeat domain 34C)
- ATP1A3 (ATPase Na+/K+ transporting subunit alpha 3)
- B4GAT1 (beta-1,4-glucuronyltransferase 1)
- BARHL1 (BarH like homeobox 1)
- BEGAIN (brain enriched guanylate kinase associated)
- BSCL2 (BSCL2 lipid droplet biogenesis associated, seipin)
- C8orf88 (chromosome 8 open reading frame 88)
- CCDC184 (coiled-coil domain containing 184)
- CDH18 (cadherin 18)
- CDK5R2 (cyclin dependent kinase 5 regulatory subunit 2)
- CDKN2C (cyclin dependent kinase inhibitor 2C)
- CELF3 (CUGBP Elav-like family member 3)
- CFAP61 (cilia and flagella associated protein 61)
- CHGA (chromogranin A)
- CHGB (chromogranin B)
- CHRFAM7A (CHRNA7 (exons 5-10) and FAM7A (exons A-E) fusion)
- CHRNA3 (cholinergic receptor nicotinic alpha 3 subunit)
- CHRNA7 (cholinergic receptor nicotinic alpha 7 subunit)
- CHRNB4 (cholinergic receptor nicotinic beta 4 subunit)
- CHST7 (carbohydrate sulfotransferase 7)
- CLSTN3 (calsyntenin 3)
- COL14A1 (collagen type XIV alpha 1 chain)
- COL4A2 (collagen type IV alpha 2 chain)
- COL6A2 (collagen type VI alpha 2 chain)
- CPLX2 (complexin 2)
- CRH (corticotropin releasing hormone)
- CTXN2 (cortexin 2)
- DBX1 (developing brain homeobox 1)
- DCAF12L2 (DDB1 and CUL4 associated factor 12 like 2)
- DDC (dopa decarboxylase)
- DIRAS3 (DIRAS family GTPase 3)
- DISP2 (dispatched RND transporter family member 2)
- DLK1 (delta like non-canonical Notch ligand 1)
- DMRTC1 (DMRT like family C1)
- DMRTC1B (DMRT like family C1B)
- DUSP26 (dual specificity phosphatase 26)
- EMILIN1 (elastin microfibril interfacer 1)
- FAM163B (family with sequence similarity 163 member B)
- FBLL1 (fibrillarin like rRNA 2'-O-methyltransferase 1)
- GHRHR (growth hormone releasing hormone receptor)
- GJD2 (gap junction protein delta 2)
- GLRA1 (glycine receptor alpha 1)
- GPR176 (G protein-coupled receptor 176)
- GPRASP2 (G protein-coupled receptor associated sorting protein 2)
- GPX7 (glutathione peroxidase 7)
- HCRTR1 (hypocretin receptor 1)
- HNRNPUL2-BSCL2 (HNRNPUL2-BSCL2 readthrough (NMD candidate))
- HTR5A (5-hydroxytryptamine receptor 5A)
- KCNB2 (potassium voltage-gated channel subfamily B member 2)
- KCNG4 (potassium voltage-gated channel modifier subfamily G member 4)
- KCNH2 (potassium voltage-gated channel subfamily H member 2)
- KLHL13 (kelch like family member 13)
- L1CAM (L1 cell adhesion molecule)
- MAP6 (microtubule associated protein 6)
- MARCHF11 (membrane associated ring-CH-type finger 11)
- MARCHF4 (membrane associated ring-CH-type finger 4)
- NAP1L5 (nucleosome assembly protein 1 like 5)
- NAT16 (N-acetyltransferase 16 (putative))
- NPFF (neuropeptide FF-amide peptide precursor)
- OLFML2B (olfactomedin like 2B)
- P3H3 (prolyl 3-hydroxylase 3)
- PCSK1N (proprotein convertase subtilisin/kexin type 1 inhibitor)
- PDE7B (phosphodiesterase 7B)
- PDZD8 (PDZ domain containing 8)
- PHOX2B (paired like homeobox 2B)
- PLCD4 (phospholipase C delta 4)
- PLPP7 (phospholipid phosphatase 7 (inactive))
- PPEF1 (protein phosphatase with EF-hand domain 1)
- PPP1R3F (protein phosphatase 1 regulatory subunit 3F)
- PRL (prolactin)
- PRPH (peripherin)
- PRSS58 (serine protease 58)
- PTPRN2 (protein tyrosine phosphatase receptor type N2)
- RAMP1 (receptor activity modifying protein 1)
- RBBP8NL (RBBP8 N-terminal like)
- REEP1 (receptor accessory protein 1)
- REEP2 (receptor accessory protein 2)
- SCG2 (secretogranin II)
- SCG5 (secretogranin V)
- SEZ6L2 (seizure related 6 homolog like 2)
- SHF (Src homology 2 domain containing F)
- SHOX2 (SHOX homeobox 2)
- SIX6 (SIX homeobox 6)
- SKOR1 (SKI family transcriptional corepressor 1)
- SLC18A2 (solute carrier family 18 member A2)
- ST8SIA2 (ST8 alpha-N-acetyl-neuraminide alpha-2,8-sialyltransferase 2)
- ST8SIA3 (ST8 alpha-N-acetyl-neuraminide alpha-2,8-sialyltransferase 3)
- SYP (synaptophysin)
- SYSRN (systirin, meiotic sister chromatid cohesion factor)
- SYT4 (synaptotagmin 4)
- SYT5 (synaptotagmin 5)
- TBX20 (T-box transcription factor 20)
- TCEAL7 (transcription elongation factor A like 7)
- TMEM130 (transmembrane protein 130)
- TMEM179 (transmembrane protein 179)
- TPBGL (trophoblast glycoprotein like)
- VGF (VGF nerve growth factor inducible)
- WNT6 (Wnt family member 6)
